Disease: holoprosencephaly 5
Species: Homo sapiens
Database: Alliance of Genome Resources disease annotations
Description: A holoprosencephaly that has material basis in heterozygous mutation in the ZIC2 gene on chromosome 13q32.
Identifier: DOID:0110878
Synonyms: HPE5; ZIC2-RELATED CONDITION
Parent terms: is a autosomal dominant disease; is a holoprosencephaly
Evidence codes: IAGP association of genotype and phenotype; IEA electronic annotation

Associated genes (1):
- ZIC2 (Zic family zinc finger 2): implicated via orthology, IEA based on Zic2 (Mmu) | implicated, IAGP
